Organism: Homo sapiens
Source: Harmonizome

## Hyaluronan biosynthesis and export
Genes: ABCC5, HAS1, HAS2, HAS3

## Formation of the active cofactor, UDP-glucuronate
Genes: SLC35D1, UGDH, UGP2

## Pyrimidine biosynthesis
Genes: CAD, DCTD, DHODH, DUT, TYMS, UMPS

## Catecholamine biosynthesis
The chemical reactions and pathways resulting in the formation of any of a group of physiologically important biogenic amines that possess a catechol (3,4-dihydroxyphenyl) nucleus and are derivatives of 3,4-dihydroxyphenylethylamine. (Gene Ontology, GO_0042423)
Genes: DBH, DDC, PNMT, TH

## Carnitine synthesis
The chemical reactions and pathways resulting in the formation of carnitine (hydroxy-trimethyl aminobutyric acid), a compound that participates in the transfer of acyl groups across the inner mitochondrial membrane. (Gene Ontology, GO_0045329)
Genes: ALDH9A1, BBOX1, SHMT1, TMLHE

## Plasmalogen biosynthesis
Genes: AGPS, FAR1, FAR2, GNPAT

## DNA Damage Recognition in GG-NER
Genes: RAD23B, XPC

## Synthesis of Dolichyl-phosphate
Genes: DHDDS, DOLK, DOLPP1, MVD, SRD5A3

## Estrogen biosynthesis
The chemical reactions and pathways resulting in the formation of estrogens, C18 steroid hormones that can stimulate the development of female sexual characteristics. Also found in plants. (Gene Ontology, GO_0006703)
Genes: CYP19A1, HSD17B1

## Minus-strand DNA synthesis
Genes: PPIA

## Regulation by TREX1
Genes: TREX1

## G2/M DNA replication checkpoint
Genes: CCNB1, CCNB2, CDK1, PKMYT1, WEE1

## Serine biosynthesis
Genes: PHGDH, PSAT1, PSPH

## mRNA Editing
The covalent alteration of one or more nucleotides within an mRNA molecule to produce an mRNA molecule with a sequence that differs from that coded genetically. (Gene Ontology, GO_0016556)
Genes: A1CF, ADAR, ADARB1, APOBEC1

## DNA Damage Bypass
Genes: MAD2L2, POLH, REV1, REV3L

## DNA Damage Reversal
Genes: ALKBH2, ALKBH3, MGMT

## NGF processing
The generation of a mature nerve growth factor (NGF) by proteolysis of a precursor. (Gene Ontology, GO_0032455)
Genes: FURIN, NGF, PCSK5, PCSK6

## Depyrimidination
The disruption of the bond between the sugar in the backbone and the C or T base, causing the base to be removed and leaving a depyrimidinated sugar. (Gene Ontology, GO_0045008)
Genes: CCNO, MBD4, NTHL1, SMUG1, TDG, UNG

## Depurination
The disruption of the bond between the sugar in the backbone and the A or G base, causing the base to be removed and leaving a depurinated sugar. (Gene Ontology, GO_0045007)
Genes: MPG, MUTYH, OGG1

## DNA replication initiation
The process in which DNA-dependent DNA replication is started; this involves the separation of a stretch of the DNA double helix, the recruitment of DNA polymerases and the initiation of polymerase action. (Gene Ontology, GO_0006270)
Genes: POLA1, POLA2, POLE, POLE2, PRIM1, PRIM2

## Electric Transmission Across Gap Junctions
Genes: GJA10, GJC1, GJD2, PANX1, PANX2

## Disinhibition of SNARE formation
Genes: PRKCA, PRKCB, PRKCG, STX4, STXBP3

## NS1 Mediated Effects on Host Pathways
Genes: CPSF4, EIF2AK2, PABPN1

## SMAC-mediated dissociation of IAP:caspase complexes
Genes: CASP3, CASP7, CASP9, DIABLO, XIAP

## Activation of NOXA and translocation to mitochondria
Genes: E2F1, PMAIP1, TFDP1, TP53

## Beta oxidation of butanoyl-CoA to acetyl-CoA
Genes: ACADS, ECHS1, HADH

## FasL/ CD95L signaling
Genes: CASP10, CASP8, FADD, FAS, FASLG

## Cleavage of the damaged purine
Genes: MPG, MUTYH, OGG1

## Formation of editosomes by ADAR proteins
Genes: ADAR, ADARB1

## Abnormal metabolism in phenylketonuria
Genes: KYAT1, IL4I1, LDHB, PAH


Collection: Reactome Pathways 2014
